Organism: Homo sapiens
Source: Harmonizome dataset GeneRIF Biological Term Annotations
Set type: biological term
Association: gene-biological term associations from literature-supported statements describing functions of genes
Measurement: association by literature curation

Genes (102):
- ACE (angiotensin I converting enzyme)
- ACR (acrosin)
- ADAM2 (ADAM metallopeptidase domain 2)
- ADAMTS1 (ADAM metallopeptidase with thrombospondin type 1 motif 1)
- AFP (alpha fetoprotein)
- AMH (anti-Mullerian hormone)
- BMP15 (bone morphogenetic protein 15)
- C1QBP (complement C1q binding protein)
- CCL2 (C-C motif chemokine ligand 2)
- CCL3 (C-C motif chemokine ligand 3)
- CD52 (CD52 molecule)
- CDH1 (cadherin 1)
- CGA (glycoprotein hormones, alpha polypeptide)
- CGB3 (chorionic gonadotropin subunit beta 3)
- CPT2 (carnitine palmitoyltransferase 2)
- CRP (C-reactive protein)
- CSF1 (colony stimulating factor 1)
- CSF3 (colony stimulating factor 3)
- CST8 (cystatin 8)
- CX3CL1 (C-X3-C motif chemokine ligand 1)
- CX3CR1 (C-X3-C motif chemokine receptor 1)
- CXCL12 (C-X-C motif chemokine ligand 12)
- CXCL8 (C-X-C motif chemokine ligand 8)
- CXCL9 (C-X-C motif chemokine ligand 9)
- CXCR4 (C-X-C motif chemokine receptor 4)
- CYP11A1 (cytochrome P450 family 11 subfamily A member 1)
- CYP19A1 (cytochrome P450 family 19 subfamily A member 1)
- DPPA3 (developmental pluripotency associated 3)
- EGFR (epidermal growth factor receptor)
- EIF2B4 (eukaryotic translation initiation factor 2B subunit delta)
- ESR2 (estrogen receptor 2)
- FGF1 (fibroblast growth factor 1)
- FLT1 (fms related receptor tyrosine kinase 1)
- FMR1 (fragile X messenger ribonucleoprotein 1)
- FN1 (fibronectin 1)
- FSHR (follicle stimulating hormone receptor)
- GALT (galactose-1-phosphate uridylyltransferase)
- GAPDHS (glyceraldehyde-3-phosphate dehydrogenase, spermatogenic)
- GDF9 (growth differentiation factor 9)
- GHRL (ghrelin and obestatin prepropeptide)
- GPX4 (glutathione peroxidase 4)
- GUCY2D (guanylate cyclase 2D, retinal)
- H19 (H19 imprinted maternally expressed transcript)
- HLA-G (major histocompatibility complex, class I, G)
- IGF1R (insulin like growth factor 1 receptor)
- IGFBP1 (insulin like growth factor binding protein 1)
- IL15 (interleukin 15)
- IL18 (interleukin 18)
- IL2RA (interleukin 2 receptor subunit alpha)
- INHA (inhibin subunit alpha)
- INHBB (inhibin subunit beta B)
- ITPR1 (inositol 1,4,5-trisphosphate receptor type 1)
- KCNQ1OT1 (KCNQ1 opposite strand/antisense transcript 1)
- KITLG (KIT ligand)
- LEP (leptin)
- LHCGR (luteinizing hormone/choriogonadotropin receptor)
- LIF (LIF interleukin 6 family cytokine)
- MBL2 (mannose binding lectin 2)
- MMP2 (matrix metallopeptidase 2)
- MMP9 (matrix metallopeptidase 9)
- MND1 (meiotic nuclear divisions 1)
- MPDZ (multiple PDZ domain crumbs cell polarity complex component)
- MTHFR (methylenetetrahydrofolate reductase)
- NEU1 (neuraminidase 1)
- OR1D2 (olfactory receptor family 1 subfamily D member 2)
- OVGP1 (oviductal glycoprotein 1)
- PAEP (progestagen associated endometrial protein)
- PARK7 (Parkinsonism associated deglycase)
- PGF (placental growth factor)
- PGR (progesterone receptor)
- PLCZ1 (phospholipase C zeta 1)
- PPARG (peroxisome proliferator activated receptor gamma)
- PRM1 (protamine 1)
- PRM2 (protamine 2)
- PRNP (prion protein (Kanno blood group))
- PTX3 (pentraxin 3)
- SAA1 (serum amyloid A1)
- SCNN1A (sodium channel epithelial 1 subunit alpha)
- SCNN1B (sodium channel epithelial 1 subunit beta)
- SCNN1G (sodium channel epithelial 1 subunit gamma)
- SERPINA5 (serpin family A member 5)
- SERPINE1 (serpin family E member 1)
- SHBG (sex hormone binding globulin)
- SLC25A32 (solute carrier family 25 member 32)
- SOD2 (superoxide dismutase 2)
- SPA17 (sperm autoantigenic protein 17)
- SPAG1 (sperm associated antigen 1)
- SPATA22 (spermatogenesis associated 22)
- SPATA9 (spermatogenesis associated 9)
- STAR (steroidogenic acute regulatory protein)
- STAT3 (signal transducer and activator of transcription 3)
- TIMP1 (TIMP metallopeptidase inhibitor 1)
- TLR2 (toll like receptor 2)
- TLR4 (toll like receptor 4)
- TNF (tumor necrosis factor)
- TNFSF12 (TNF superfamily member 12)
- TNP1 (transition protein 1)
- TXNDC8 (thioredoxin domain containing 8)
- UCP2 (uncoupling protein 2)
- VEGFA (vascular endothelial growth factor A)
- WBP2NL (WBP2 N-terminal like)
- ZP1 (zona pellucida glycoprotein 1)

Set: fertilization
The union of gametes of opposite sexes during the process of sexual reproduction to form a zygote. It involves the fusion of the gametic nuclei (karyogamy) and cytoplasm (plasmogamy). (Gene Ontology, GO_0009566)
